Disease: developmental and epileptic encephalopathy 23
Species: Rattus norvegicus
Database: Alliance of Genome Resources disease annotations
Description: A developmental and epileptic encephalopathy characterized by onset in the first months of life of intractable seizures, severely impaired psychomotor development with poor or absent speech, cortical blindness, and dysmorphic facial features that has material basis in homozygous or compound heterozygous mutation in the DOCK7 gene on chromosome 1p31.
Identifier: DOID:0080415
Synonyms: DEE23; early infantile epileptic encephalopathy 23; early-onset epileptic encephalopathy-cortical blindness-intellectual disability-facial dysmorphism syndrome; EIEE23; epilepsy-cortical blindness-intellectual disability-facial dysmorphism syndrome
Parent terms: is a early infantile epileptic encephalopathy; is a autosomal recessive disease; is a developmental and epileptic encephalopathy
Evidence codes: IEA electronic annotation

Associated genes (1):
- Dock7 (dedicator of cytokinesis 7): implicated via orthology, IEA based on DOCK7 (Hsa)
